# Proteins Involved in Photoaging

Organism: Homo sapiens
Source: Enrichr library Elsevier Pathway Collection
Set type: genes taking part in a curated pathway
Resource: http://www.transgene.ru/disease-pathways/

Genes (22):
TGFBR2, MMP2, LYZ, SMAD7, IL6, NFE2L2, ESR2, ELANE, JUN, MMP3, MMP10, MMP9, TNF, TP53, IL20, MC1R, MMP1, ELN, PPARD, GZMB, HSPB1, FMOD
